Abnormality Of Bone Mineral Density
Homo sapiens, Harmonizome dataset DisGeNET Gene-Disease Associations

This term applies to all changes in bone mineral density which (depending on severity) can be seen on x-rays as a change in density and or structure of the bone. Changes may affect all bones of the organism, just certain bones or only parts of bones and include decreased mineralisation as may be seen in osteoporosis or increased mineralisation and or ossification as in osteopetrosis, exostoses or any kind of atopic calicfications of different origin and distribution. The overall amount of mineralization of the bone-organ can be measured as the amount of matter per cubic centimeter of bones, usually measured by densitometry of the lumbar spine or hip. The measurements are usually reported as g/cm3 or as a Z-score (the number of standard deviations above or below the mean for the patient's age and sex). Note that measurement with this method does not reflect local changes in other bones, and as such might not be correct with regard the hole bone-organ. (Human Phenotype Ontology, HP_0004348)

Link: https://www.disgenet.org/browser/0/1/0/C4021657
Set type: disease
Association: gene-disease associations curated from genetic association studies
Measurement: genetic association by data aggregation from genome-wide association and other genetic association studies

Genes (22):
- NPHP3 (nephrocystin 3)
- NPHP4 (nephrocystin 4)
- SEMA5A (semaphorin 5A)
- INVS (inversin)
- IFT54 (intraflagellar transport 54)
- TCOF1 (treacle ribosome biogenesis factor 1)
- COL10A1 (collagen type X alpha 1 chain)
- WDR19 (WD repeat domain 19)
- SEMA3E (semaphorin 3E)
- CTNND2 (catenin delta 2)
- IQCB1 (IQ motif containing B1)
- SDCCAG8 (SHH signaling and ciliogenesis regulator SDCCAG8)
- DLL4 (delta like canonical Notch ligand 4)
- CEP290 (centrosomal protein 290)
- CEP164 (centrosomal protein 164)
- NPHP1 (nephrocystin 1)
- PTPN11 (protein tyrosine phosphatase non-receptor type 11)
- UFSP2 (UFM1 specific peptidase 2)
- BMS1 (BMS1 ribosome biogenesis factor)
- POLR1D (RNA polymerase I and III subunit D)
- POLR1C (RNA polymerase I and III subunit C)
- CHD7 (chromodomain helicase DNA binding protein 7)
